Gene set: regulation of mitochondrial membrane potential
Species: Homo sapiens
Database: Harmonizome dataset GO Biological Process Annotations 2015
Description: Any process that modulates the establishment or extent of the mitochondrial membrane potential, the electric potential existing across the mitochondrial membrane arising from charges in the membrane itself and from the charges present in the media on either side of the membrane. (Gene Ontology, GO_0051881)
Link: http://amigo.geneontology.org/amigo/term/GO:0051881
Set type: biological process

Genes (34):
SOD2, OPRD1, UBB, HEBP2, PYCR1, CLIC1, HTT, NDUFS1, SLC25A33, CASP1, SOD1, SPART, PANK2, SLC25A36, PRDX3, TUSC2, ABL1, RTL10, UCP2, BCL2, ATP5IF1, PINK1, BAK1, PID1, BAX,
BAD, BCO2, ARL6IP5, PARK7, PMAIP1, PRELID1, STOML2, BCL2L1, SLC25A27
